Gene set: mepe
Species: Homo sapiens
Database: Harmonizome dataset GeneRIF Biological Term Annotations
Description: matrix extracellular phosphoglycoprotein. This gene encodes a secreted calcium-binding phosphoprotein that belongs to the small integrin-binding ligand, N-linked glycoprotein (SIBLING) family of proteins. Members of this family are components of the extracellular matrix of bone and dentin and regulate bone mineralization. Deficiency of a similar protein in mouse results in increased bone mass. Mice lacking this gene are resistant to aging-related trabecular bone loss. Alternative splicing results in multiple transcript variants. [provided by RefSeq, Mar 2014] (NCBI Entrez Gene Database, 56955)
Set type: biological term
Association: gene-biological term associations from literature-supported statements describing functions of genes
Measurement: association by literature curation

Genes (5):
- DMP1 (dentin matrix acidic phosphoprotein 1)
- DSPP (dentin sialophosphoprotein)
- FGF23 (fibroblast growth factor 23)
- IRX4 (iroquois homeobox 4)
- MEPE (matrix extracellular phosphoglycoprotein)
